infantile parkinsonism-dystonia 2
Xenopus laevis, Alliance of Genome Resources disease annotations

A movement disease characterized by parkinsonism, dystonia, poor fine motor skills, and autonomic dysfunction including abnormal sweating, cold extremities, and poor sleep that has material basis in homozygous mutation in the SLC18A2 gene on chromosome 10q25.3.

Identifier: DOID:0070490
Synonyms: brain dopamine-serotonin vesicular transport disease; brain monoamine vesicular transport disease; PKDYS2; SLC18A2-RELATED CONDITION
Parent terms: is a autosomal recessive disease; is a dopamine transporter deficiency syndrome
Evidence codes: IEA electronic annotation

Associated genes (2):
- slc18a2.L (solute carrier family 18 member A2 L homeolog): implicated via orthology, IEA based on SLC18A2 (Hsa)
- slc18a2.S (solute carrier family 18 member A2 S homeolog): implicated via orthology, IEA based on SLC18A2 (Hsa)
